Organism: Homo sapiens
Source: miEAA, miRWalk GO mature

microRNAs (59):
hsa-let-7a-5p, hsa-let-7b-5p, hsa-let-7c-5p, hsa-let-7f-5p, hsa-miR-1-3p, hsa-miR-124-3p, hsa-miR-1256, hsa-miR-125a-5p, hsa-miR-128-3p, hsa-miR-132-3p, hsa-miR-138-5p, hsa-miR-146a-5p, hsa-miR-155-5p, hsa-miR-16-5p, hsa-miR-17-3p, hsa-miR-17-5p, hsa-miR-181a-5p, hsa-miR-181b-5p, hsa-miR-181c-5p, hsa-miR-183-5p, hsa-miR-18a-3p, hsa-miR-191-5p, hsa-miR-192-5p, hsa-miR-199a-5p, hsa-miR-204-5p,
hsa-miR-20a-5p, hsa-miR-21-5p, hsa-miR-215-5p, hsa-miR-216a-5p, hsa-miR-217-5p, hsa-miR-221-3p, hsa-miR-222-3p, hsa-miR-24-3p, hsa-miR-25-3p, hsa-miR-26b-5p, hsa-miR-296-3p, hsa-miR-30e-5p, hsa-miR-31-5p, hsa-miR-320a-3p, hsa-miR-324-5p, hsa-miR-331-3p, hsa-miR-335-5p, hsa-miR-338-3p, hsa-miR-346, hsa-miR-34a-5p, hsa-miR-373-3p, hsa-miR-375-3p, hsa-miR-378a-3p, hsa-miR-378a-5p, hsa-miR-383-5p,
hsa-miR-425-5p, hsa-miR-449a, hsa-miR-449b-5p, hsa-miR-7-5p, hsa-miR-9-5p, hsa-miR-92a-3p, hsa-miR-93-5p, hsa-miR-96-5p, hsa-miR-98-5p

microRNA set: GO0071356 cellular response to tumor necrosis factor
